GO term: cell cortex
Species: Caenorhabditis elegans
Database: Gene Ontology annotations
Description: The region of a cell that lies just beneath the plasma membrane and often, but not always, contains a network of actin filaments and associated proteins.
Identifier: GO:0005938
Parent terms: is a cytoplasm; part of cell periphery
Child terms with annotated genes: exocyst (8); septin ring (3); cortical cytoskeleton (27); septin complex (3); cortical endoplasmic reticulum (1); cell cortex region (12)
Aspect: cellular component
Evidence codes: IBA biological aspect of ancestor; IDA direct assay; IEA electronic annotation; NAS non-traceable author statement

Genes annotated directly (72):
- act-2 (Actin-2): located in, IDA PMID:16407404
- ani-1 (Anillin-like protein 1): located in, IDA PMID:15930113; IDA PMID:21737681; IDA PMID:25843030; IEA
- apr-1 (Adenomatous polyposis coli protein;Adenomatous polyposis coli protein-related protein 1): located in, IDA PMID:17276345
- cav-1 (Caveolin;Caveolin-1): located in, IDA PMID:16672374
- cdc-42 (Cell division control protein 42 homolog): located in, IDA PMID:16996049; IDA PMID:24632947; IDA (part of intestinal cell; part of seam cell) PMID:27506200
- cgef-1 (DH domain-containing protein): located in, IDA PMID:19923324
- chc-1 (putative clathrin heavy chain 1): is active in, IBA | located in, IDA PMID:24961801
- chin-1 (Chimerin 2): located in, IDA PMID:19923324
- chs-1 (Chitin synthase chs-1): located in, IDA PMID:19879147
- cka-1 (Choline/ethanolamine kinase): located in, IDA PMID:11134024
- csnk-1 (Casein kinase I gamma): located in, IDA PMID:18694560; IEA
- dhc-1 (Dynein heavy chain, cytoplasmic): is active in, IBA | located in, IDA PMID:15616192; IEA
- dkf-1 (Serine/threonine-protein kinase dkf-1): located in, IDA PMID:16613842
- dnc-1 (Dynactin subunit 1;Dynein associated protein domain-containing protein): located in, IDA PMID:18187449; IDA PMID:9778526; IEA
- dsh-2 (DiSHevelled related): located in, IDA (part of EMS) PMID:15572126; IDA PMID:15907376; IDA PMID:15990090; IEA
- dyrb-1 (Dynein light chain roadblock): located in, IDA PMID:17908918; IDA PMID:21173218
- ebp-1 (microtubule End Binding Protein): located in, IDA PMID:16580995
- ebp-2 (Calponin homology domain-containing protein): located in, IDA PMID:21076413
- ect-2 (Protein ECT2): is active in, IBA | located in, IDA PMID:16921365; IDA (existence overlaps WBls:0000003) PMID:23064028
- efa-6 (Exchange factor for Arf-6): located in, IDA PMID:17676955; IDA PMID:21076413; IDA PMID:26339988; IEA
- egg-3 (Protein tyrosine phosphatase-like protein egg-3): located in, IDA PMID:17869112; IDA PMID:17869113; IDA (part of oocyte) PMID:19879147; NAS PMID:19879842; 2 more
- egg-4 (Inactive protein-tyrosine phosphatase egg-4): located in, IDA (part of oocyte) PMID:19879147; IDA PMID:19879842; NAS PMID:19879842; IEA
- egg-5 (Inactive protein-tyrosine phosphatase egg-5): located in, IDA (part of oocyte) PMID:19879147; IDA PMID:19879842; NAS PMID:19879842; IEA
- era-1 (Embryonic mRna (mRNA) Anterior): located in, IDA PMID:25821955
- erm-1 (Moesin/ezrin/radixin homolog 1): located in, IDA PMID:15242805
- gla-3 (C3H1-type domain-containing protein): located in, IDA PMID:16912277
- goa-1 (Guanine nucleotide-binding protein G(o) subunit alpha): located in, IDA PMID:12730122
- gpa-16 (Guanine nucleotide-binding protein alpha-16 subunit): located in, IDA (part of P0; existence overlaps WBls:0000006; part of ABp; part of ABa; part of Psub2) PMID:16162648
- gpr-1 (G-protein regulator 1): located in, IDA PMID:12730122; IDA PMID:14534135; IEA
- gpr-2 (G-protein regulator 2): located in, IDA PMID:12730122; IDA PMID:14534135; IEA
- gtap-1 (Dynein heavy chain 7, axonemal): located in, IDA PMID:37313686; IEA
- gtap-2 (Gamma-Tubulin Associating Protein): located in, IDA PMID:37313686; IEA
- ham-1 (Stork-head box protein ham-1): located in, IDA PMID:15979607; IDA PMID:26703426; IEA
- kin-18 (Serine/threonine-protein kinase SULU): located in, IDA (existence overlaps WBls:0000006; existence overlaps WBls:0000007; existence overlaps WBls:0000008) PMID:23064028; IEA
- klp-18 (Kinesin motor domain-containing protein): located in, IDA PMID:12937278
- let-60 (Ras protein let-60): located in, IDA PMID:16254074
- let-99 (Protein let-99): located in, IDA PMID:12223405; IDA PMID:14534135; IDA PMID:17761536; IEA
- lgl-1 (Lethal giant larvae homologue 2 domain-containing protein): located in, IDA PMID:20579886; IDA PMID:21041363
- lin-5 (Spindle apparatus protein lin-5): located in, IDA PMID:10629219; IDA PMID:12730122; IDA PMID:18234174; IDA PMID:19219036; 1 more
- lis-1 (Lissencephaly-1 homolog): located in, IDA PMID:15331665
- lit-1 (Serine/threonine kinase NLK): located in, IDA PMID:17276345; IEA
- mbk-2 (Dual specificity tyrosine-phosphorylation-regulated kinase mbk-2): located in, IDA PMID:12967564; IDA (part of oocyte) PMID:16338136; IDA (existence overlaps female meiosis I) PMID:17869113; NAS PMID:19879842; 2 more
- mel-26 (Protein maternal effect lethal 26;Protein roadkill): located in, IDA PMID:16169482
- mig-5 (Segment polarity protein dishevelled homolog mig-5): located in, IDA PMID:16899238; IEA
- mtm-1 (Phosphatidylinositol-3,5-bisphosphate 3-phosphatase mtm-1): located in, IDA PMID:21490059
- nmy-2 (Myosin-11): located in, IDA PMID:15363415; IDA (part of P0) PMID:27989674
- nop-1 (Pseudocleavage protein nop-1): located in, IDA PMID:22918944; IEA
- par-1 (Serine/threonine-protein kinase par-1): located in, IDA PMID:17761536; IDA PMID:18652816; IDA PMID:21983565; IDA (part of P0; part of P1) PMID:8898221; 1 more
- par-3 (PDZ domain-containing protein;Partitioning defective protein 3): is active in, IBA | located in, IDA PMID:18652816; IDA PMID:8521491
- par-4 (Serine/threonine-protein kinase par-4): located in, IDA PMID:10704392; IDA PMID:17761536; IDA PMID:20110331; IEA
- par-5 (14-3-3 domain-containing protein;14-3-3-like protein 1): located in, IDA PMID:11784094
- par-6 (Partitioning defective protein 6): located in, IDA PMID:15363415; IDA PMID:18652816
- pkc-3 (Protein kinase C-like 3): located in, IDA PMID:9716526
- pod-1 (Coronin-7): located in, IDA PMID:16169482
- pph-6 (Serine/threonine-protein phosphatase 6 catalytic subunit): located in, IDA PMID:20040490; IEA
- pry-1 (Axin-like protein pry-1): located in, IDA PMID:12023307; IEA
- rab-5 (small monomeric GTPase): located in, IDA PMID:15895077
- rga-3 (Rho-GAP domain-containing protein): located in, IDA PMID:17848508
- rgs-7 (C2 domain-containing protein;RGS domain-containing protein;Regulator of G-protein signaling rgs-7): located in, IDA PMID:15479638
- rho-1 (Ras-like GTP-binding protein rhoA): located in, IDA PMID:16580995; IDA (existence overlaps WBls:0000003) PMID:23064028; IEA
- ric-8 (Chaperone ric-8;Synembryn;Synembryn-A): located in, IDA PMID:15479638; IDA PMID:15498497; IEA
- rpn-2 (26S proteasome non-ATPase regulatory subunit 1): located in, IDA PMID:18502617
- sao-1 (GYF domain-containing protein;Suppressor of aph-1): located in, IDA PMID:19528325
- saps-1 (Serine/threonine-protein phosphatase 6 regulatory subunit): located in, IDA PMID:20040490; IEA
- sep-1 (Separin homolog sep-1): located in, IDA PMID:17913784; IDA PMID:21878498
- spe-38 (uncharacterized protein): located in, IDA PMID:15930110
- srgp-1 (Rho-GAP domain-containing protein): located in, IDA PMID:21170032
- strd-1 (STE20-related kinase adapter protein strd-1): located in, IDA PMID:20110331; IEA
- sys-1 (Beta-catenin homolog sys-1): located in, IDA PMID:35196020
- unc-45 (UNC-45/Cro1/She4 central domain-containing protein): located in, IDA PMID:15454571
- wrm-1 (Armadillo repeat-containing protein wrm-1): located in, IDA PMID:17276345; IEA
- wsp-1 (CRIB domain-containing protein): located in, IDA PMID:12640035

Genes annotated directly: is active in, IBA (7):
- arx-2 (Actin-related protein 2)
- F31C3.6 (Shavenoid isoform B-like N-terminal domain-containing protein)
- pfn-1 (Profilin-1)
- ags-3 (Activator of G protein signaling;TPR_REGION domain-containing protein;Tetratricopeptide repeat protein 28)
- pfn-3 (Profilin-3)
- pfn-2 (Profilin-2)
- pes-7 (Calponin-homology (CH) domain-containing protein)

Genes annotated directly: located in, IEA (13):
- num-1 (Numb-related protein 1;PID domain-containing protein)
- mrck-1 (Serine/threonine-protein kinase mrck-1;non-specific serine/threonine protein kinase)
- chdp-1 (Calponin homology domain-containing protein)
- spc-1 (Spectrin alpha chain)
- tth-1 (Thymosin beta)
- bub-1 (Mitotic checkpoint serine/threonine-protein kinase bub-1)
- pam-1 (Puromycin-sensitive aminopeptidase)
- twf-2 (Twinfilin)
- dnc-4 (Dynactin subunit 4)
- knl-1 (Outer kinetochore KNL1 complex subunit knl-1)
- dsh-1 (DiSHevelled related)
- zwl-1 (Protein zwilch homolog)
- unc-70 (Spectrin beta chain)

Complexes and other annotated entities (2):
- gpr-1-gpr-2-lin-5 complex: located in, IDA PMID:12730122
- Egg-3/4/5 MBK-2 complex: located in, NAS PMID:19879842

Further genes annotated to more specific terms (41):
rab-8, insc-1, ani-2, cls-1, yop-1, atn-1, spc-2, dbn-1, C46H11.3, rtkn-1, cap-2, let-767, C18B2.5, sec-8, ifb-2, cls-3, elks-1, exoc-7, nab-1, cyk-1, cap-1, tag-138, unc-94, exoc-8, sec-15,
Y50D7A.10, unc-10, hipr-1, cls-2, unc-78, ani-3, unc-61, arx-7, act-5, sec-6, aipl-1, unc-59, sec-10, sma-1, sec-3, sec-5
